# SON (SON DNA and RNA binding protein)

Organism: Homo sapiens
Source: ChEA3 tissue library, osteoblast
Content: genes co-expressed with the factor in samples of this tissue

Co-expressed genes (300):
ZNF318, MYSM1, NKTR, PRP4K, PAXBP1, SPTAN1, OTUD4, SUN1, RFX7, THOC2, YTHDC2, RNF38, SETD2, NIPBL, FNBP4, RBM26, ZNF655, OGA, GGNBP2, FKTN, HNRNPDL, VDAC1P8, PRPF39, ATXN7, PRRC2C,
NCOA1, SRSF11, NPEPPS, GOLGA8A, TSSK4, DDX5, DAG1, MED23, GPATCH8, PHLPP2, GON4L, BTAF1, CCNT2, SCAF8, TOP2B, BPTF, FOXJ3, NSD3, TEX14BP, SF3B1, SFPQ, BTN2A3P, ZKSCAN8, MARCHF6, TM9SF3,
ZNF418, RIMKLB, TAF1, NF1, WDR26, WWC2, TEAD1, SPEN, SMC5, QKI, POMT1, CCDC146, NR2C2, WNK1, OTUD3, SUGP2, RP13-33H18.1, TMEM123, LAG3, RGL4, REV1, SEPTIN2, SETD5, KCTD3, SCAF11,
BMS1P4, ANKRD17, LPGAT1, TARBP1, UBXN4, RP11-521C10.1, AFF4, RBBP6, AP1G1, OSBPL7, ADNP, DENND11, RALGAPB, RP11-762H8.2, ZNF12, METTL14, KIAA0232, USP48, HP1BP3, TGOLN2, ZNF354C, OR2C3, RAD23B, GTF2I, ABI2,
HIPK1, RP11-295P9.13, RAF1, SRRM2, KLRA1P, KMT2A, XPO1, ZNF300, ZBED5, RBM33, SS18L1, DYNC1H1, ZNF852, MON2, CCDC88A, NR2C1, CREBZF, EPB41L2, ETAA1, ZNF182, ASAP1, ZFC3H1, SEC24B, FBXO11, MTX3,
ELOCP19, CTD-2010I16.1, KIF1B, STX16-NPEPL1, ARPC4-TTLL3, GIT2, ATP11B, SLC7A6, ZBTB40, NAA16, TBC1D3B, PPP4R1L, BMPR2, EXOG, EP300, SLF2, SOS1, ARID4B, POGZ, ZDHHC17, CCDC39, AKAP11, PGAP1, YLPM1, TWSG1,
MIA3, PPP4R3A, FHIP2A, ZNF45, NSD1, TJP1, LRRC39, EIF4G2, ARHGAP33, TRAPPC11, PPIEL, ATAT1, MARCHF7, AHNAK, DSTNP1, RBFOX2, DDX17, RBAK, IPO8, BCOR, CLIC4, ATRN, PDPK1, HNRNPH1, AFDN,
PAFAH1B1, ZFP28, TNRC6A, DDX42, ZNF700, ZC3H7A, TASOR2, CRYZP1, CNOT6L, FAM91A1, CRY1, ZNF662, CROT, LATS1, ADAM9, TRAPPC10, RBM44, STAC3, PTPN21, EBF3, RBM5, NFAT5, RPS6KA3, TIA1, SLC44A2,
GMCL1, PDZK1, RP1-179N16.3, ZNF441, ZNF134, PKN2, NFRKB, ZNF304, TBC1D3P5, IARS2, CPNE3, SMARCD3, TIGD7, VPS36, AGL, ELP1, ZNF224, EIF4G3, HYCC2, SMARCA5, SLC9A6, FBXW2, DPP8, ASB16, TRRAP,
RP11-536L3.4, GPR107, PLEKHG4, NCOA6, UBXN7, B3GAT2, RC3H2, LMBR1, NAPEPLD, STK38, IL18BP, GLT8D1, AC005077.14, ZFP3, UBP1, PNISR, ZNF594, MSH5-SAPCD1, PPP2R5E, SS18, CDC50A, ICE1, TMEM87A, JAM3, SPTBN1,
POLG2, TMEM131, PDIK1L, RP11-419C5.2, TEX56P, DDHD2, TRMT13, ZNF112, RPS6KB1, MET, SP1, ENTPD4, PFN1P6, ZNF449, LHX4, RP1-290F12.3, MAP3K7, PCNT, DMTF1, MRPS31P5, ZNF248, MASP2, ZNF189, VPS54, FAM199X,
WRN, CRYGS, MAN2A2, AFG3L1P, PHF8, MCM3AP, ZNF789, HEG1, RP11-110I1.5, CTC-493P15.2, CMTR2, SRSF10, DNAJC27, CDK12, RP11-488L18.4, CARD10, CNTNAP1, UVSSA, ZFP62, PIP4K2B, COLQ, ATXN1L, TAB3, CMTM4, TMEM245
